# positive regulation of cell-cell adhesion

Organism: Drosophila melanogaster
Source: Gene Ontology annotations
Aspect: biological process
Evidence codes: IGI genetic interaction; IMP mutant phenotype

Any process that activates or increases the rate or extent of cell adhesion to another cell.

Genes annotated directly (7):
- CG10939 (uncharacterized protein): involved in, IGI with Mer PMID:25204795
- Mer (Merlin): involved in, IGI with CG10939 PMID:25204795
- Rap1 (Rap1 GTPase): involved in, IMP PMID:19576205; IMP PMID:20495554
- RhoL (Rho-like): involved in, IMP PMID:20495554
- robo1 (roundabout 1): involved in, IMP PMID:16888037
- robo2 (roundabout 2): involved in, IMP PMID:16888037
- sli (slit): involved in, IMP PMID:16888037

Further genes annotated to more specific terms (5):
Osi17, Ten-m, Ten-a, by, Gbp1

Identifier: GO:0022409
Synonyms: up regulation of cell-cell adhesion; up-regulation of cell-cell adhesion; upregulation of cell-cell adhesion
Parent terms: is a regulation of cell-cell adhesion; is a positive regulation of cell adhesion
Regulates: positively regulates cell-cell adhesion
Child terms with annotated genes: positive regulation of cell-cell adhesion mediated by integrin (2); positive regulation of homotypic cell-cell adhesion (1); positive regulation of heterotypic cell-cell adhesion (2)
